Disease: Aicardi-Goutières syndrome
Species: Homo sapiens
Database: Orphanet rare diseases and associated genes
Description: A rare inherited subacute encephalopathy characterized by the variable association of basal ganglia calcification, leukodystrophy, cerebrospinal fluid (CSF) lymphocytosis and evidence of enhanced type I interferon signaling in blood and CSF.
Identifier: ORPHA:51
Parent terms: is a Leukodystrophy; is a Rare disorder with a moyamoya angiopathy; is a Rare syndromic intellectual disability without multiple congenital anomalies/dysmorphic syndrome; is a Type 1 interferonopathy; is a Type 1 interferonopathy of childhood

Associated genes (9):
- ADAR (adenosine deaminase RNA specific): disease-causing germline mutation(s), PMID:20301648 PMID:23001123
- SAMHD1 (SAM and HD domain containing deoxynucleoside triphosphate triphosphohydrolase 1): disease-causing germline mutation(s), PMID:20301648 PMID:20842748 PMID:19525956
- TREX1 (three prime repair exonuclease 1): disease-causing germline mutation(s), PMID:20301648 PMID:16845398 PMID:17357087
- RNASEH2C (ribonuclease H2 subunit C): disease-causing germline mutation(s), PMID:20301648
- IFIH1 (interferon induced with helicase C domain 1): disease-causing germline mutation(s) (gain of function), PMID:24686847 PMID:24995871
- RNASEH2B (ribonuclease H2 subunit B): disease-causing germline mutation(s), PMID:20301648
- LSM11 (LSM11, U7 small nuclear RNA associated): disease-causing germline mutation(s), PMID:33230297
- RNASEH2A (ribonuclease H2 subunit A): disease-causing germline mutation(s), PMID:20301648
- RNU7-1 (RNA, U7 small nuclear 1): disease-causing germline mutation(s), PMID:33230297
